actin polymerization or depolymerization
Danio rerio, Gene Ontology annotations

Assembly or disassembly of actin filaments by the addition or removal of actin monomers from a filament.

Identifier: GO:0008154
Parent terms: is a actin filament organization
Child terms with annotated genes: actin filament polymerization (10); actin filament depolymerization (7)
Aspect: biological process
Evidence codes: IBA biological aspect of ancestor; IEA electronic annotation

Genes annotated directly (1):
- evlb (Enah/Vasp-like b): involved in, IEA

Genes annotated directly: involved in, IBA (8):
- vill (villin-like)
- vaspb (vasodilator stimulated phosphoprotein b)
- scinlb (scinderin like b)
- evla (Enah/Vasp-like a)
- enah (ENAH actin regulator)
- flii (FLII actin remodeling protein)
- gsna (gelsolin a)
- scin (scinderin)

Further genes annotated to more specific terms (17):
catip, cisha, diaph2, fhdc2, fmnl3, mical1, mical2a, mical2b, mical3a, mical3b, msrb2, si:ch211-218o21.4, si:ch211-236d3.4, ttc17, twf2b, washc3, washc5
